Organism: Mus musculus
Source: miEAA, miRTarBase mature

microRNAs (3):
- mmu-miR-9-5p
- mmu-miR-181a-5p
- mmu-miR-190a-5p

microRNA set: Rnf19a
